Organism: Homo sapiens
Source: Enrichr library GeneSigDB
Set type: gene signatures transcribed from tables of published papers
Resource: https://pubmed.ncbi.nlm.nih.gov/22110038/

Genes (13):
BMP5 CASP8 CCNH CDK2 CLK1 DAXX DSG2 MIF MMP11 RAD52 RBL2 RPSA ZAP70

Gene list: 12508342-Table1A
Study: PMID:12508342
